increased width of neural plate
Xenopus laevis, Xenbase phenotype annotations

Increased width of neural plate.

Identifier: XPO:0103674
Synonyms: wider neural plate

Genes whose perturbation gives this phenotype (14):
- atp4a.L (ATPase H+/K+ transporting subunit alpha L homeolog): morpholino injection PMID:22832275
- atp4a.S (ATPase H+/K+ transporting subunit alpha S homeolog): morpholino injection PMID:22832275
- dlx3.L (distal-less homeobox 3 L homeolog): morpholino injection PMID:22318231; mRNA injection PMID:22318231
- dlx3.S (distal-less homeobox 3 S homeolog): morpholino injection PMID:22318231; mRNA injection PMID:22318231
- dstn.L (destrin, actin depolymerizing factor L homeolog): morpholino injection PMID:38825188
- dstn.S (destrin, actin depolymerizing factor S homeolog): morpholino injection PMID:38825188
- gata2.L (GATA binding protein 2 L homeolog): morpholino injection PMID:22318231; mRNA injection PMID:22318231
- gata2.S (GATA binding protein 2 S homeolog): morpholino injection PMID:22318231; mRNA injection PMID:22318231
- hs6st1.S (heparan sulfate 6-O-sulfotransferase 1 S homeolog): mRNA injection PMID:36739958
- ptk7.L (protein tyrosine kinase 7 (inactive) L homeolog): morpholino injection PMID:26499793
- ptk7.S (protein tyrosine kinase 7 (inactive) S homeolog): morpholino injection PMID:26499793
- sobp.L (sine oculis binding protein homolog L homeolog): morpholino injection PMID:34414417; CRISPR PMID:34414417
- sobp.S (sine oculis binding protein homolog S homeolog): morpholino injection PMID:34414417; CRISPR PMID:34414417
- wnt1.L (Wnt family member 1 L homeolog): mRNA injection PMID:2673541
